# regulation of nematode larval development (GO:0061062)

Organism: Caenorhabditis elegans
Source: WormEnrichr library Coexpression Predicted GO Biological Process 2018
Set type: genes predicted for the term from their co-expression with genes already linked to it

Genes (200):
aat-3, abts-3, ace-2, acy-3, aex-3, afd-1, ajm-1, alg-1, apa-2, atgp-1, B0198.3, blmp-1, bug-1, C24A8.6, cam-1, camt-1, cbp-1, cdh-3, cfi-1, che-12, che-3, ckr-2, cls-3, col-99, cpna-5,
crb-1, cst-2, daf-19, daf-3, daf-4, daf-5, daf-8, ddr-1, deb-1, dep-1, dgk-1, dlg-1, dlk-1, dre-1, dyc-1, dyn-1, dys-1, eat-6, eef-1A.2, egl-10, egl-15, egl-19, egl-2, egl-30, egl-44,
egl-8, epg-5, epi-1, eps-8, exc-5, exc-7, F43B10.1, fmi-1, frm-3, gap-1, gap-2, gbb-1, gck-4, gon-1, gpa-7, gpb-1, gpcp-1, grh-1, grk-2, hda-4, hecd-1, hgap-2, hif-1, hlb-1, jac-1,
jmjd-3.1, jnk-1, jph-1, kcc-2, kin-29, klc-2, kpc-1, lad-2, lam-2, ldb-1, let-526, let-756, let-805, lgc-39, lin-14, lin-17, lin-2, lin-59, lrch-1, lrk-1, lrp-2, madd-2, magi-1, mapk-15, mca-3,
mgl-2, mlk-1, mrck-1, mrp-1, myrf-2, nca-2, nep-2, nkb-1, nlg-1, nsy-1, olrn-1, pac-1, par-1, pde-1, pde-4, pde-6, pezo-1, phkb-1, plc-1, plx-1, plx-2, pry-1, ptl-1, ptp-3, qui-1,
rbc-1, rbf-1, rig-6, rpm-1, rrc-1, sax-3, sax-7, sdc-3, sea-2, sem-4, set-16, shn-1, slo-1, sma-1, sma-9, snf-1, soc-2, spc-1, ssl-1, sup-37, syd-1, syd-2, syg-1, syg-2, T04B8.5,
tax-6, ten-1, tftc-1, tln-1, tmc-1, toca-1, tol-1, tom-1, tpa-1, ttx-1, tub-2, twk-39, uig-1, unc-10, unc-103, unc-104, unc-13, unc-14, unc-16, unc-18, unc-2, unc-26, unc-31, unc-33, unc-34,
unc-36, unc-40, unc-41, unc-44, unc-49, unc-51, unc-53, unc-68, unc-7, unc-70, unc-73, unc-79, unc-80, unc-82, unc-83, unc-9, vab-1, vab-10, vab-19, vps-50, zag-1, ZC190.4, zfh-2, zfp-1, zoo-1
